GO term: positive regulation of leukocyte adhesion to vascular endothelial cell
Species: Mus musculus
Database: Gene Ontology annotations
Description: Any process that activates or increases the frequency, rate or extent of leukocyte adhesion to vascular endothelial cell.
Identifier: GO:1904996
Synonyms: up regulation of leukocyte adhesion to vascular endothelial cell; up-regulation of leukocyte adhesion to vascular endothelial cell; upregulation of leukocyte adhesion to vascular endothelial cell
Parent terms: is a positive regulation of leukocyte cell-cell adhesion; is a regulation of leukocyte adhesion to vascular endothelial cell
Regulates: positively regulates leukocyte adhesion to vascular endothelial cell
Child terms with annotated genes: positive regulation of leukocyte tethering or rolling (15); positive regulation of leukocyte adhesion to arterial endothelial cell (5)
Aspect: biological process
Evidence codes: IEA electronic annotation; IMP mutant phenotype; ISO sequence orthology; ISS sequence or structural similarity

Genes annotated directly (7):
- Ets1 (Ets proto-oncogene 1, transcription factor): involved in, ISO
- Fut7 (fucosyltransferase 7): involved in, ISS; ISO
- Icam1 (intercellular adhesion molecule 1): involved in, ISO
- Il6 (interleukin 6): acts upstream of or within, ISO
- Irak1 (interleukin-1 receptor-associated kinase 1): involved in, ISO
- Itgb2 (integrin beta 2): involved in, IMP PMID:24458438
- Mdk (midkine): involved in, IMP PMID:24458438

Genes annotated directly: involved in, IEA; ISO (5):
Rela Tnf Traf6 Rhoa Nfat5

Further genes annotated to more specific terms (18):
- Epha4 (Eph receptor A4)
- Chst4 (carbohydrate sulfotransferase 4)
- Ccr2 (C-C motif chemokine receptor 2)
- Pawr (pro-apoptotic WT1 regulator)
- Itga4 (integrin alpha 4)
- St3gal4 (ST3 beta-galactoside alpha-2,3-sialyltransferase 4)
- Ptafr (platelet-activating factor receptor)
- Efnb2 (ephrin B2)
- Sell (selectin, lymphocyte)
- Elane (elastase, neutrophil expressed)
- Alox5 (arachidonate 5-lipoxygenase)
- Capn1 (calpain 1)
- Selp (selectin, platelet)
- Gp1ba (glycoprotein 1b, alpha polypeptide)
- Gcnt1 (glucosaminyl (N-acetyl) transferase 1, core 2)
- Sele (selectin, endothelial cell)
- Chst2 (carbohydrate sulfotransferase 2)
- Fut4 (fucosyltransferase 4)
